Organism: Mus musculus
Source: miEAA, miRWalk Pathways mature

microRNAs (80):
- mmu-miR-340-5p
- mmu-miR-20a-5p
- mmu-miR-218-5p
- mmu-miR-7b-5p
- mmu-miR-2861
- mmu-miR-140-5p
- mmu-miR-503-5p
- mmu-miR-17-5p
- mmu-miR-106b-5p
- mmu-miR-541-5p
- mmu-miR-195a-5p
- mmu-miR-126a-3p
- mmu-miR-709
- mmu-miR-216a-5p
- mmu-miR-30e-5p
- mmu-miR-122-5p
- mmu-miR-190a-5p
- mmu-miR-24-3p
- mmu-miR-362-5p
- mmu-miR-26a-5p
- mmu-miR-155-5p
- mmu-miR-214-3p
- mmu-miR-103-3p
- mmu-miR-27b-3p
- mmu-miR-217-5p
- mmu-miR-126a-5p
- mmu-miR-15a-5p
- mmu-miR-18a-5p
- mmu-miR-34c-5p
- mmu-miR-181a-5p
- mmu-miR-1a-3p
- mmu-miR-27a-3p
- mmu-miR-204-5p
- mmu-mir-132
- mmu-miR-101a-3p
- mmu-miR-20b-5p
- mmu-miR-301a-3p
- mmu-miR-34b-5p
- mmu-miR-297a-5p
- mmu-miR-425-5p
- mmu-miR-19b-3p
- mmu-miR-346-5p
- mmu-miR-23b-3p
- mmu-miR-149-5p
- mmu-miR-324-3p
- mmu-miR-301b-3p
- mmu-mir-137
- mmu-miR-133a-3p
- mmu-miR-23a-3p
- mmu-miR-338-3p
- mmu-miR-451a
- mmu-miR-9-5p
- mmu-miR-200a-3p
- mmu-miR-136-5p
- mmu-miR-486a-5p
- mmu-let-7b-5p
- mmu-miR-106a-5p
- mmu-miR-93-5p
- mmu-miR-205-5p
- mmu-miR-30c-5p
- mmu-miR-16-5p
- mmu-miR-335-5p
- mmu-miR-449a-5p
- mmu-miR-223-3p
- mmu-miR-135a-5p
- mmu-miR-142a-3p
- mmu-miR-96-5p
- mmu-miR-21a-5p
- mmu-miR-30a-5p
- mmu-miR-33-5p
- mmu-miR-758-3p
- mmu-miR-181b-5p
- mmu-miR-92a-3p
- mmu-miR-107-3p
- mmu-miR-34a-5p
- mmu-miR-433-3p
- mmu-miR-124-3p
- mmu-miR-199a-3p
- mmu-miR-132-3p
- mmu-miR-211-5p

microRNA set: WP252 Androgen receptor signaling pathway
